microRNA set: chromosome segregation (GO:0007059)
Species: Mus musculus
Database: miEAA, GO Annotations indirect mature

microRNAs (77):
mmu-miR-15a-5p, mmu-miR-127-3p, mmu-miR-453, mmu-miR-24-3p, mmu-miR-5101, mmu-miR-3089-5p, mmu-miR-224-5p, mmu-miR-466b-3p, mmu-miR-297b-3p, mmu-miR-495-3p, mmu-miR-125a-5p, mmu-miR-3097-3p, mmu-miR-466g, mmu-miR-3078-5p, mmu-miR-672-5p, mmu-miR-760-5p, mmu-miR-346-5p, mmu-miR-3064-5p, mmu-miR-541-5p, mmu-miR-466q, mmu-miR-329-3p, mmu-miR-450b-5p, mmu-miR-5135, mmu-miR-126a-5p, mmu-miR-1199-5p,
mmu-miR-743b-3p, mmu-miR-466d-3p, mmu-miR-466o-3p, mmu-miR-466l-3p, mmu-miR-1936, mmu-miR-717, mmu-miR-335-3p, mmu-miR-351-5p, mmu-miR-3110-5p, mmu-miR-129-1-3p, mmu-miR-1195, mmu-miR-377-3p, mmu-miR-3113-5p, mmu-let-7b-5p, mmu-miR-3085-3p, mmu-miR-343, mmu-miR-466p-3p, mmu-miR-466e-3p, mmu-miR-129-2-3p, mmu-miR-883a-3p, mmu-miR-1192, mmu-miR-759, mmu-miR-301b-3p, mmu-miR-362-3p, mmu-miR-3473c,
mmu-miR-181a-5p, mmu-miR-467g, mmu-miR-1b-5p, mmu-miR-125b-2-3p, mmu-miR-3470b, mmu-miR-3082-5p, mmu-miR-876-5p, mmu-miR-3473d, mmu-miR-669b-5p, mmu-miR-139-5p, mmu-miR-674-5p, mmu-miR-125a-3p, mmu-miR-883b-3p, mmu-miR-1896, mmu-miR-342-3p, mmu-miR-466c-3p, mmu-miR-709, mmu-miR-5125, mmu-miR-3087-3p, mmu-miR-743a-3p, mmu-miR-149-5p, mmu-miR-466m-3p, mmu-miR-3066-5p, mmu-miR-3065-5p, mmu-miR-34a-5p,
mmu-miR-129-5p, mmu-miR-466a-3p
